# phosphatidylinositol 3-kinase complex

Organism: Homo sapiens
Source: Harmonizome dataset COMPARTMENTS Text-mining Protein Localization Evidence Scores
Set type: cellular component
Association: protein-cellular component associations from automated text-mining of biomedical literature
Measurement: association by text-mining

A protein complex capable of phosphatidylinositol 3-kinase activity and containing subunits of any phosphatidylinositol 3-kinase (PI3K) enzyme. These complexes are divided in three classes (called I, II and III) that differ for their presence across taxonomic groups and for the type of their constituents. Catalytic subunits of phosphatidylinositol 3-kinase enzymes are present in all 3 classes; regulatory subunits of phosphatidylinositol 3-kinase enzymes are present in classes I and III; adaptor proteins have been observed in class II complexes and may be present in other classes too. (Gene Ontology, GO_0005942)

Genes (129):
PIK3CA, PIK3CB, PIK3CD, PIK3C3, PIK3R2, BECN1, PIK3CG, AKT1, UVRAG, PIK3R4, PIK3R1, MTOR, PTEN, INO80D, ATG14, KHDRBS2, PIK3R3, SRC, TNS1, RUBCN, AMBRA1, ATG5, SGK3, VMP1, NRBF2,
GRB2, IRS1, LUC7L3, IRS2, VPS36, PLEK, INPP4B, CSF1R, ATG12, MAP4K3, DAB2IP, ATG9A, INS, ATG7, FYN, EGFR, CEACAM3, ATG16L1, GAB2, INPP5J, RPS6KB1, ZFYVE26, RRAGB, CCNF, SH3GLB1,
CSF1, PI3, ZFPM2, ARHGEF25, PIK3C2A, TLR4, MYD88, RAB21, PDGFRB, VPS16, RILP, INPP5B, ATG4C, RNF2, EIF4EBP1, ZFYVE1, RNPS1, SYK, CSH1, PTPN11, IMMT, RHEB, VAV1, SGK1, ULK1,
CSH2, KHSRP, VAV3, IL24, MAP1S, PIK3R6, RAC2, LRPPRC, RAG2, DAPK1, RB1CC1, GRB7, CD19, PIKFYVE, BANF1, BTK, ERBB3, INSR, INPP5A, SNAI2, INPPL1, TRAF6, INPP5D, WIPI1, CRKL,
SNORA29, HSPD1, CCL11, GNA15, GNA11, DAP, MAP4, A1BG, AGAP2, VAV2, NF1, TLR6, PLD1, CYBB, EPHB2, PLCG2, IL13, CEACAM1, PNPLA2, C5AR1, CAPNS1, MAP2, TBK1, MAPT, TAT,
TLR1, SELE, MAPK14, CCND2
